Organism: Homo sapiens
Source: Harmonizome dataset DGIdb Drug Targets 2026
Set type: drug
Association: protein-drug associations by data aggregation and curation
Measurement: association by data aggregation

Genes (15):
- EPM2AIP1 (EPM2A interacting protein 1)
- POLA2 (DNA polymerase alpha 2, accessory subunit)
- ADK (adenosine kinase)
- FN1 (fibronectin 1)
- GSTM1 (glutathione S-transferase mu 1)
- MGMT (O-6-methylguanine-DNA methyltransferase)
- CYP1A1 (cytochrome P450 family 1 subfamily A member 1)
- PLAU (plasminogen activator, urokinase)
- BAX (BCL2 associated X, apoptosis regulator)
- CXCL8 (C-X-C motif chemokine ligand 8)
- CYP1A2 (cytochrome P450 family 1 subfamily A member 2)
- CYP2C9 (cytochrome P450 family 2 subfamily C member 9)
- CYP2C19 (cytochrome P450 family 2 subfamily C member 19)
- CYP2D6 (cytochrome P450 family 2 subfamily D member 6 (gene/pseudogene))
- CYP3A4 (cytochrome P450 family 3 subfamily A member 4)

Gene set: DACARBAZINE
A monocarboxylic acid amide that is 1H-imidazole-4-carboxamide which is substituted at position 5 by a 3,3-dimethyltriaz-1-en-1-yl group. It is used for the treatment of metastatic malignant melanoma, and in combination with other drugs for the treatment of Hodgkin's disease and soft-tissue sarcoma. (Chemical Entities of Biological Interest Ontology, CHEBI_4305)
Link: https://dgidb.org/results?searchType=drug&searchTerms=DACARBAZINE
